GO0000932 cytoplasmic mrna processing body
Homo sapiens, miEAA, miRWalk GO mature

microRNAs (113):
hsa-miR-146b-5p, hsa-miR-196b-5p, hsa-miR-21-5p, hsa-miR-138-5p, hsa-miR-769-5p, hsa-miR-192-5p, hsa-miR-320a-3p, hsa-miR-215-5p, hsa-miR-18a-5p, hsa-miR-195-5p, hsa-miR-505-3p, hsa-miR-503-5p, hsa-miR-31-5p, hsa-miR-30c-5p, hsa-miR-1226-3p, hsa-miR-20a-5p, hsa-let-7d-5p, hsa-miR-1-3p, hsa-miR-92a-3p, hsa-miR-30d-5p, hsa-miR-181b-5p, hsa-miR-877-3p, hsa-miR-92b-3p, hsa-miR-23b-3p, hsa-miR-185-5p,
hsa-miR-124-3p, hsa-miR-423-5p, hsa-miR-652-3p, hsa-miR-155-5p, hsa-miR-125a-5p, hsa-miR-378a-3p, hsa-miR-24-3p, hsa-miR-7-5p, hsa-miR-18a-3p, hsa-miR-222-3p, hsa-miR-93-5p, hsa-miR-148a-3p, hsa-miR-106b-5p, hsa-miR-221-3p, hsa-let-7e-5p, hsa-miR-15b-5p, hsa-miR-421, hsa-miR-10a-5p, hsa-miR-182-5p, hsa-miR-181d-5p, hsa-miR-361-5p, hsa-miR-324-5p, hsa-miR-196a-5p, hsa-miR-30a-5p, hsa-miR-22-3p,
hsa-miR-455-3p, hsa-miR-505-5p, hsa-miR-130a-3p, hsa-miR-93-3p, hsa-miR-484, hsa-miR-32-5p, hsa-miR-197-3p, hsa-let-7g-5p, hsa-miR-149-5p, hsa-miR-194-5p, hsa-miR-26b-5p, hsa-let-7b-5p, hsa-miR-326, hsa-miR-1296-5p, hsa-miR-766-3p, hsa-miR-628-3p, hsa-miR-128-3p, hsa-miR-148b-3p, hsa-miR-671-5p, hsa-miR-99a-5p, hsa-miR-330-3p, hsa-miR-16-5p, hsa-miR-17-5p, hsa-miR-335-5p, hsa-miR-186-5p,
hsa-miR-376a-3p, hsa-miR-328-3p, hsa-miR-107, hsa-miR-193b-3p, hsa-miR-320c, hsa-miR-615-3p, hsa-miR-744-5p, hsa-miR-26a-5p, hsa-miR-100-5p, hsa-miR-1229-3p, hsa-miR-125b-5p, hsa-miR-423-3p, hsa-miR-25-3p, hsa-let-7c-5p, hsa-miR-129-5p, hsa-miR-151a-5p, hsa-miR-454-3p, hsa-miR-103a-3p, hsa-miR-106a-5p, hsa-miR-23a-3p, hsa-miR-877-5p, hsa-miR-33a-5p, hsa-miR-331-3p, hsa-miR-425-5p, hsa-miR-34a-5p,
hsa-let-7a-5p, hsa-let-7b, hsa-miR-19b-3p, hsa-miR-769-3p, hsa-miR-3909, hsa-miR-141-3p, hsa-miR-183-5p, hsa-miR-212-3p, hsa-miR-99b-5p, hsa-miR-29a-3p, hsa-miR-145-5p, hsa-miR-130b-3p, hsa-miR-185-3p
